Organism: Arabidopsis thaliana
Source: Gene Ontology annotations
Aspect: molecular function
Evidence codes: IBA biological aspect of ancestor; IDA direct assay

Genes annotated directly (2):
- AT1G31500 (DNAse I-like superfamily protein): enables, IDA PMID:26619288
- emb2746 (RNA-metabolising metallo-beta-lactamase family protein): enables, IBA

Further genes annotated to more specific terms (52):
AHG2, AT1G06450, AT1G15920, AT1G27820, AT1G27890, AT1G54440, AT1G56310, AT1G61470, AT1G73875, AT1G77680, AT1G80780, AT2G13840, AT2G26970, AT2G32070, AT2G32415, AT2G36110, AT3G11770, AT3G12410, AT3G12430, AT3G12440, AT3G12460, AT3G12470, AT3G15140, AT3G18500, AT3G25430,
AT3G44240, AT3G58560, AT3G58580, AT3G62320, AT4G13885, AT4G17620, AT4G30900, AT5G06450, AT5G10960, AT5G11350, AT5G14580, AT5G35910, AT5G48350, AT5G51170, CAF1a, CAF1b, CER7, CPSF73-I, EMB2730, EMB2763, RIF10, RRP45a, SDN1, WRNEXO, XRN2,
XRN3, XRN4

GO term: RNA exonuclease activity
Catalysis of the sequential cleavage of mononucleotides from a free 5' or 3' terminus of an RNA molecule.
Identifier: GO:0004532
Synonyms: exoribonuclease activity
Parent terms: is a exonuclease activity; is a RNA nuclease activity
Child terms with annotated genes: RNA exonuclease activity, producing 5'-phosphomonoesters (53)
